DLST
Homo sapiens, miEAA, miRTarBase mature

microRNAs (8):
hsa-miR-106a-5p, hsa-miR-125a-5p, hsa-miR-1301-3p, hsa-miR-324-3p, hsa-miR-503-5p, hsa-miR-615-3p, hsa-miR-92b-3p, hsa-miR-92b-5p
